# pericentric heterochromatin

Organism: Drosophila melanogaster
Source: Gene Ontology annotations
Aspect: cellular component
Evidence codes: IBA biological aspect of ancestor; IDA direct assay; IPI physical interaction; TAS traceable author statement

Heterochromatin that is located adjacent to the CENP-A rich centromere 'central core' and characterized by methylated H3 histone at lysine 9 (H3K9me2/H3K9me3).

Genes annotated directly (18):
- MED26 (Mediator complex subunit 26): located in, IPI with Su(var)205 PMID:24820420
- SuUR (Suppressor of Under-Replication): located in, IDA PMID:12456726
- vtd (verthandi): located in, IDA PMID:15325074; IDA PMID:25290697
- Su(var)205 (Suppressor of variegation 205): is active in, IBA | located in, IDA PMID:19948966; IDA PMID:24990964
- Trl (Trithorax-like): located in, IDA PMID:11024164; TAS PMID:11024164
- Hmr (Hybrid male rescue): located in, IDA PMID:24651406; IDA PMID:34424906
- MED17 (Mediator complex subunit 17): located in, IPI with Su(var)205 PMID:24820420; IPI with MED26 PMID:24820420
- Boh1 (Buddy of Hmr 1): located in, IDA PMID:34424906
- mei-S332 (meiotic from via Salaria 332): located in, IDA PMID:25290697
- Atf-2 (Activating transcription factor-2): located in, IDA PMID:21703449
- ADD1 (ADD domain-containing protein 1): is active in, IBA | located in, IDA PMID:24990964
- Su(var)3-7 (Suppressor of variegation 3-7): located in, IDA PMID:9311988
- SA1 (Stromalin 1): located in, IDA PMID:15325074
- prod (proliferation disrupter): located in, IDA PMID:9009204
- NSD (Nuclear receptor binding SET domain protein): located in, IDA PMID:24990964
- Boh2 (Buddy of Hmr 2): located in, IDA PMID:34424906
- Su(var)3-9 (Suppressor of variegation 3-9): located in, IDA PMID:19948966
- Lhr (Lethal hybrid rescue): located in, IDA PMID:24651406

Genes annotated directly: is active in, IBA (8):
HP6, HP1e, CG8289, Oxp, HP1c, HP1b, rhi, Chro

Further genes annotated to more specific terms (2):
Orc2 XNP

Identifier: GO:0005721
Synonyms: centric heterochromatin; centromeric heterochromatin
Parent terms: is a heterochromatin; part of chromosome, centromeric region
Child terms with annotated genes: beta-heterochromatin (1); alpha-heterochromatin (1)
